# Decreased Mean Corpuscular Volume MP:0002591

Organism: Mus musculus
Source: Enrichr library MGI Mammalian Phenotype Level 4 2024
Set type: genes associated with a phenotype
Resource: http://www.informatics.jax.org/

Genes (197):
Kctd1 Katnal1 Rab10 Gde1 Fech Mtmr3 Tfrc Exoc6 Gna11 Btf3 Ppp1r15b Acot2 Zcchc2 Steap3 Atl2 Bag1 Trf Bex4 Adgrl4 Usp2 Rev3l Setd6 Jak2 Runx1 Cp
Ppp2r2b Epb41 Slc40a1 Ank1 Hsd17b1 Chp1 Kit Tex2 Tcim Pim1 Cuedc1 Anapc7 Spta1 Plac9 Zfp207 Cd276 Rab11b Diaph3 Adam5 Aco1 Idh2 Slc3a1 Slc15a3 Hbb Tpcn1
Cpox Zfp532 Rhbdf1 Abcc2 Cldn4 Xrcc3 Dmtn ZNF23 Gpatch4 Septin8 Mgst3 Il2ra Rusc1 Cep43 Mdk Ubac1 THUMPD3-AS1 F2 Dnaja4 Slc27a3 Fam135a Nckap1l P2rx4 Cybb Blvra
Gkn2 Trub1 Rnf123 Fbxo10 Clcnka Capza1 Mlx Ptgis Ints8 Rcc2 Wars1 Zfp641 Glra2 Adgrf5 Tspan32 Fgg Ppp1r15a Gzf1 Rnaseh2a Pepd Col4a5 Bnip3l Epb42 Hmgb3 Dmd
Trpm6 Ptp4a2 Myl2 Septin14 Arl6ip1 Smarce1 Sptb R3hcc1l Slc4a1 Paip1 Gtpbp10 Zfp36 Dhx15 Tmcc2 Add1 Ap2a1 Mir144 Hmox1 Nelfcd C9orf72 Tenm1 Med25 Asah1 Mccc2 Man2a1
Abcg8 Atp8b1 Rab5a Gimap6 Ttyh3 Tent5c Lyplal1 Tdp1 Hemgn Dbn1 Ahsp Ankrd13c St7 Kcne2 Snx13 Slc25a21 Lhcgr Stat1 Ntaq1 Slc11a2 Prkag1 Pcdhb5 Txnl1 Fbxo5 Mir451a
Timp2 Ccdc59 Cab39l C21ORF91 Stx2 Scarb2 Rrbp1 Rnf10 Fkbp10 Jak1 Spred2 Crlf3 Dnajc13 Fkbp4 Col11a2 Nsun2 Atp4a Hagh Eif2b5 ZNF644 Fosb Aldh3a2 Ntf5 Gpn1 Hba-a1
Zc3h7a Ireb2 RHCE Dnajc7 Clptm1 Stradb Rab3il1 Pacsin2 Tmprss6 Tal1 Srprb Gak Myd88 Fcer1g Aspn Atp6v1b2 Arhgap26 Add2 Asxl2 Syne2 Aplp2 Prkab1
